microRNA set: C7orf49
Species: Homo sapiens
Database: miEAA, NPInter mature

microRNAs (64):
hsa-miR-101-3p, hsa-miR-1183, hsa-miR-1206, hsa-miR-1225-3p, hsa-miR-1244, hsa-miR-1245a, hsa-miR-125a-3p, hsa-miR-125b-5p, hsa-miR-1278, hsa-miR-130a-3p, hsa-miR-130b-3p, hsa-miR-148a-3p, hsa-miR-148b-3p, hsa-miR-152-3p, hsa-miR-15b-3p, hsa-miR-1825, hsa-miR-186-3p, hsa-miR-1912-3p, hsa-miR-193b-3p, hsa-miR-19b-1-5p, hsa-miR-2114-3p, hsa-miR-218-1-3p, hsa-miR-219a-5p, hsa-miR-221-3p, hsa-miR-301a-3p,
hsa-miR-301b-3p, hsa-miR-302d-3p, hsa-miR-3122, hsa-miR-3137, hsa-miR-3166, hsa-miR-3180-3p, hsa-miR-335-3p, hsa-miR-339-5p, hsa-miR-34a-3p, hsa-miR-34c-3p, hsa-miR-3666, hsa-miR-369-3p, hsa-miR-423-3p, hsa-miR-4295, hsa-miR-4308, hsa-miR-4319, hsa-miR-449a, hsa-miR-449b-3p, hsa-miR-450b-3p, hsa-miR-454-3p, hsa-miR-4644, hsa-miR-4782-5p, hsa-miR-489-3p, hsa-miR-490-3p, hsa-miR-501-3p,
hsa-miR-518a-3p, hsa-miR-520a-5p, hsa-miR-520b-3p, hsa-miR-520c-3p, hsa-miR-520d-5p, hsa-miR-520e-3p, hsa-miR-527, hsa-miR-548k, hsa-miR-659-3p, hsa-miR-665, hsa-miR-7-2-3p, hsa-miR-766-3p, hsa-miR-769-3p, hsa-miR-9-3p
